Compound: PD232541
Species: Homo sapiens
Database: Probes & Drugs

Targets (7):
- KDM4E (lysine demethylase 4E): biochemical pActivity 4.55
- M1AAP: biochemical pActivity 4.57
- MAPT (microtubule associated protein tau): biochemical pActivity 4.55
- POLB (DNA polymerase beta): biochemical pActivity 4.55
- PSMB8 (proteasome 20S subunit beta 8): biochemical pActivity 5.8
- RORC (RAR related orphan receptor C): biochemical pActivity 5.28
- TDP1 (tyrosyl-DNA phosphodiesterase 1): biochemical pActivity 4.05
